Set: TG(22:1(13Z)/22:5(4Z,7Z,10Z,13Z,16Z)/18:2(9Z,12Z))
Species: Homo sapiens
Database: Harmonizome dataset HMDB Metabolites of Enzymes
Link: http://www.hmdb.ca/metabolites/HMDB51784
Set type: metabolite
Association: protein-metabolite associations by manual literature curation
Measurement: association by literature curation

Genes (34):
- CETP (cholesteryl ester transfer protein)
- SLC27A1 (solute carrier family 27 member 1)
- MGLL (monoglyceride lipase)
- LPL (lipoprotein lipase)
- PLB1 (phospholipase B1)
- CEL (carboxyl ester lipase)
- LIPA (lipase A, lysosomal acid type)
- PNPLA4 (patatin like domain 4, phospholipase and triacylglycerol lipase)
- APOB (apolipoprotein B)
- LIPG (lipase G, endothelial type)
- CPT2 (carnitine palmitoyltransferase 2)
- PNPLA3 (patatin like domain 3, 1-acylglycerol-3-phosphate O-acyltransferase)
- CPT1A (carnitine palmitoyltransferase 1A)
- MTTP (microsomal triglyceride transfer protein)
- DGAT1 (diacylglycerol O-acyltransferase 1)
- APOA4 (apolipoprotein A4)
- APOC3 (apolipoprotein C3)
- MOGAT1 (monoacylglycerol O-acyltransferase 1)
- MOGAT3 (monoacylglycerol O-acyltransferase 3)
- CES1 (carboxylesterase 1)
- PNLIPRP2 (pancreatic lipase related protein 2 (gene/pseudogene))
- APOE (apolipoprotein E)
- CD36 (CD36 molecule (CD36 blood group))
- LIPC (lipase C, hepatic type)
- DGAT2 (diacylglycerol O-acyltransferase 2)
- P4HB (prolyl 4-hydroxylase subunit beta)
- CPT1B (carnitine palmitoyltransferase 1B)
- APOA5 (apolipoprotein A5)
- PNLIPRP1 (pancreatic lipase related protein 1)
- MOGAT2 (monoacylglycerol O-acyltransferase 2)
- PNLIP (pancreatic lipase)
- LIPF (lipase F, gastric type)
- LIPE (lipase E, hormone sensitive type)
- APOA1 (apolipoprotein A1)
